Organism: Homo sapiens
Source: ChEA3, GTEx co-expression library
Content: the 300 genes whose expression follows the factor's most closely across GTEx samples

Co-expressed genes (300):
AHCYL2, EPCAM, CLDN3, RAVER2, EIF4A1, CCDC137, ANKMY2, RAB35, TP53RK, CAPZA1, TSPAN3, PHLPP2, KLHDC2, CNNM4, ARPC2, SATB1, LRRC19, SELENBP1, CDH17, MTA2, PARM1, GPA33, SNRPB, SEMA6D, HHLA2,
PPP4C, GNAI3, TFF3, PPP1R14D, BEND7, CDX1, PES1, PRR15, CDX2, WASL, CA7, APTX, MED8, ANKRD40CL, LINC02441, GSTM4, KRT20, NECAP2, PUS1, MIER3, TSPAN8, CHST5, CDCA4, ACTR3, GBA2,
ISX, VSIG10, TCAF2, NUP50, CHIC2, MAGI3, KLC4, MISP, CHFR, XXYLT1, ERI1, NPM3, TSPAN1, NAPEPLD, PLS1, ATOH1, DSG2, TUT7, ATP1A1, TMED4, PHGR1, EIF5A, CLRN3, TUBAL3, C6orf136,
ADGRA3, GNA11, ENTPD8, LGALS4, BAZ1A, ABT1, MPPED2, GUCY2C, DUSP11, URAD, MUC13, ORMDL2, BLTP1, ATP8A1, HEPACAM2, IFI16, TPMT, AP2S1, CASP4, NIP7, PUSL1, TPD52L2, ZG16, PUM3, ARHGAP44,
PPAN, NHERF4, CKAP4, EPS8L3, RRP1, GNB2, ZMYND11, NR1D2, ALYREF, ADCY7, SATB2, CD82, DAPP1, FTSJ1, YRDC, PLSCR3, PSMD9, SLC26A3, AOC1, B4GALNT2, ACOT11, EPHB2, USH1C, ADPGK, CDKN2B-AS1,
APEX2, KRT8, SLC20A2, RUVBL1, SIAE, SH3GL1, GM2A, EXOSC3, SERPINB8, MARVELD3, BRMS1, SNRNP40, GNA15, WDR4, VIL1, PVT1, VPS9D1-AS1, CASD1, FAAP24, RNF4, UGCG, DDIAS, RCC2, UTP3, ZNF91,
RHBDF2, TMEM245, DBNL, RFC2, SLC71A2, NXPE2, NAGK, PA2G4, CLP1, NOD2, IRAK1, GAR1, PLCE1, NUDT1, PGM2, CD44, CMBL, PSME3, MCUB, PLIN3, RRP36, IHH, CMTM4, B3GALT5, SMAD9,
SNORA73B, UGT2B17, FREM2, HOXB9, MUC2, SLC51B, COLGALT1, CES3, ARID3A, RPL22L1, ARPC3, PIGR, TOP3A, LIFR-AS1, CRLF3, SDC2, BEST4, PRPF4, NRM, AMMECR1, GCC1, WDFY2, TMEM154, EIF4A3, NDUFA5,
TSPO, NOP10, DHX8, SMIM31, CLCA1, NXPE4, RAP2B, UGT2A3, SLC61A1, PDCD11, ANKS4B, DDX49, WDR46, RALGPS1, GNB1L, SNHG3, PIGZ, PYY, SNIP1, CNOT9, ZDHHC24, BHLHE41, ZBTB4, BLOC1S3, GATAD2A,
OXLD1, S100A11, TMEM171, FBXL17, PPP1R9A, EBAG9, OSTF1, LINC02000, BZW1, PRTG, ARF6, TMEM8B, ADAM17, BBS1, NOX1, HSD11B2, NICN1, REEP5, CNN2, POLR1H, DAXX, RXFP4, SLC1A5, ENTREP1, CLIC1,
BAX, TRAF7, TAF1B, LINC01503, ZDHHC23, NDE1, GAL3ST3, MGAT4C, LTB4R, GOLIM4, DCAF13, ZNF302, ISY1, PHF23, DCLRE1C, DGUOK-AS1, AGR3, NXPE1, HEPH, ZNF668, HERC1, SATB2-AS1, NAT10, RNPC3, PLP2,
LINC02313, CSK, TMC4, TRPM5, DUS2, NHP2, LRRC31, RFWD3, VAPB, RIT1, CEACAM7, MUC12, SRSF9, SMARCD2, RIPK2, BAIAP2L2, ABHD11, PDK2, TXNL1, ARPC5, FAM47E, C1orf115, ETF1, LINC02023, ATG7

Transcription factor: NR3C2 (nuclear receptor subfamily 3 group C member 2)
